Organism: Schizosaccharomyces pombe
Source: PomBase single-locus phenotype annotations

Genes whose perturbation gives this phenotype (1):
- phx1 (DNA-binding transcription factor, stationary phase-specific Phx1): phx1delta (deletion, transcript expression level) PMID:25102102

Phenotype: increased level of generation of precursor metabolites and energy gene mRNA during vegetative growth
A cell phenotype observed in the vegetative growth phase of the life cycle in which the amount of one or more generation of precursor metabolites and energy RNAs measured in a cell is higher than normal (i.e. higher than observed in wild-type cells). Generation of precursor metabolites and energy RNAs are transcribed from genes whose products are involved in the formation of precursor metabolites and the liberation of energy from these substances.
Identifier: FYPO:0004896
Synonyms: increased level of generation of precursor metabolites and energy gene RNA during vegetative growth; increased level of generation of precursor metabolites and energy transcripts during vegetative growth
Parent terms: is a increased RNA level during vegetative growth
